Organism: Mus musculus
Source: Alliance of Genome Resources disease annotations
Evidence codes: IEA electronic annotation

Associated genes (6):
- Exoc2 (exocyst complex component 2): implicated via orthology, IEA based on EXOC2 (Hsa)
- Ints8 (integrator complex subunit 8): implicated via orthology, IEA based on INTS8 (Hsa)
- Nav1 (neuron navigator 1): implicated via orthology, IEA based on Nav (Dme)
- Nav2 (neuron navigator 2): implicated via orthology, IEA based on Nav (Dme)
- Nav3 (neuron navigator 3): implicated via orthology, IEA based on Nav (Dme)
- Pi4ka (phosphatidylinositol 4-kinase alpha): implicated via orthology, IEA based on PI4KA (Hsa)

Further genes annotated to more specific terms (5):
Cdk18, Cdk5, Ncoa7, Oxr1, Tldc2

Disease: cerebellar hypoplasia
A cerebellar disease that is characterized by a cerebellum that is smaller than usual or not completely developed.
Identifier: DOID:0070338
Synonyms: congenital cerebellar hypoplasia
Parent terms: is a cerebellar disease; is a Nervous System Malformations; is a Developmental Disabilities
Child terms with annotated genes: cerebellar hyplasia/atrophy, epilepsy, and global developmental delay (3); lissencephaly 7 with cerebellar hypoplasia (2)
